# HCC-56

Organism: Homo sapiens
Source: Harmonizome dataset COSMIC Cell Line Gene CNV Profiles
Set type: cell line
Association: gene-cell line associations by copy number variation of gene across cell lines
Measurement: copy number variation by microarray

cell line derived from large_intestine (Cancer Cell Line Encyclopedia)

High copy number (9):
ZFP64 DOK5 CYP24A1 TSHZ2 MIR4756 SUMO1P1 ZNF217 BCAS1 PFDN4

Low copy number (14):
- DEFB4A (defensin beta 4A)
- FAM90A10 (family with sequence similarity 90 member A10)
- FAM90A7 (family with sequence similarity 90 member A7)
- DEFB107B (defensin beta 107B)
- SPAG11A (sperm associated antigen 11A)
- DEFB107A (defensin beta 107A)
- DEFB105A (defensin beta 105A)
- ZNF705B (zinc finger protein 705B)
- SPAG11B (sperm associated antigen 11B)
- DEFB106A (defensin beta 106A)
- DEFB104B (defensin beta 104B)
- DEFB4B (defensin beta 4B)
- DEFB103A (defensin beta 103A)
- FFAR3 (free fatty acid receptor 3)
